Organism: Danio rerio
Source: Gene Ontology annotations
Aspect: biological process
Evidence codes: IBA biological aspect of ancestor; IEA electronic annotation; ISS sequence or structural similarity

Genes annotated directly (3):
- rpsa (ribosomal protein SA): involved in, IBA; IEA
- eral1 (Era like 12S mitochondrial rRNA chaperone 1): involved in, ISS; IBA
- rps28 (ribosomal protein S28): involved in, IBA

GO term: ribosomal small subunit assembly
The aggregation, arrangement and bonding together of constituent RNAs and proteins to form the small ribosomal subunit.
Identifier: GO:0000028
Parent terms: is a protein-RNA complex assembly; part of ribosome assembly; part of ribosomal small subunit biogenesis
